Transcription factor: Nfkb2 (nuclear factor of kappa light polypeptide gene enhancer in B cells 2, p49/p100)
Species: Mus musculus
Database: DoRothEA
Confidence scale: A (highest, curated) to E (lowest, predicted from motifs or co-expression)

Confidence A, negative mode of regulation (2):
Bcl2, Bcl2l1

Confidence A, positive mode of regulation (8):
Ccl21a Ccl21b Ccl21c Ccl21d Ccnd2 Cdk6 Selp Snd1
